# Fiz1

Organism: Mus musculus
Source: miEAA, NPInter mature

microRNAs (2):
- mmu-miR-1894-3p
- mmu-miR-1971
